Organism: Homo sapiens
Source: Enrichr library Rummagene transcription factors
Set type: gene sets mined from supplementary tables of open-access papers
Resource: https://rummagene.com/

Genes (117):
- SACK1F (scaffolding CK1 anchoring protein F)
- SLC5A10 (solute carrier family 5 member 10)
- EXOSC10 (exosome component 10)
- RIN3 (Ras and Rab interactor 3)
- CRISPLD1 (cysteine rich secretory protein LCCL domain containing 1)
- ETV6 (ETS variant transcription factor 6)
- LSM14A (LSM14A mRNA processing body assembly factor)
- RASL10B (RAS like family 10 member B)
- SLC37A1 (solute carrier family 37 member 1)
- SLC35E3 (solute carrier family 35 member E3)
- SCAP (SREBF chaperone)
- DYRK2 (dual specificity tyrosine phosphorylation regulated kinase 2)
- SLC25A42 (solute carrier family 25 member 42)
- CDH23 (cadherin related 23)
- MPDU1 (mannose-P-dolichol utilization defect 1)
- UBALD1 (UBA like domain containing 1)
- PLA2G2C (phospholipase A2 group IIC)
- KIF13A (kinesin family member 13A)
- ZFHX3 (zinc finger homeobox 3)
- SBK1 (SH3 domain binding kinase 1)
- GASK1B (golgi associated kinase 1B)
- MSI2 (musashi RNA binding protein 2)
- PARP1 (poly(ADP-ribose) polymerase 1)
- MAD1L1 (mitotic arrest deficient 1 like 1)
- PDF (peptide deformylase, mitochondrial)
- LIMD1 (LIM domain containing 1)
- ITIH1 (inter-alpha-trypsin inhibitor heavy chain 1)
- ARHGEF3 (Rho guanine nucleotide exchange factor 3)
- IRAG1 (inositol 1,4,5-triphosphate receptor associated 1)
- RPL36AL (ribosomal protein L36a like)
- NFIX (nuclear factor I X)
- ABHD15 (abhydrolase domain containing 15)
- HMGA1 (high mobility group AT-hook 1)
- SPOCK2 (SPARC (osteonectin), cwcv and kazal like domains proteoglycan 2)
- KANK2 (KN motif and ankyrin repeat domains 2)
- CDH2 (cadherin 2)
- NAV1 (neuron navigator 1)
- TAOK2 (TAO kinase 2)
- CDC7 (cell division cycle 7)
- ZNF710 (zinc finger protein 710)
- RNF144A (ring finger protein 144A)
- RERE (arginine-glutamic acid dipeptide repeats)
- ZNF318 (zinc finger protein 318)
- SMAD3 (SMAD family member 3)
- TERF2 (telomeric repeat binding factor 2)
- HNRNPF (heterogeneous nuclear ribonucleoprotein F)
- APOLD1 (apolipoprotein L domain containing 1)
- SLC1A5 (solute carrier family 1 member 5)
- PRKAG2 (protein kinase AMP-activated non-catalytic subunit gamma 2)
- GPT2 (glutamic--pyruvic transaminase 2)
- HNRNPA1 (heterogeneous nuclear ribonucleoprotein A1)
- RIPOR1 (RHO family interacting cell polarization regulator 1)
- TMEM45B (transmembrane protein 45B)
- XYLT1 (xylosyltransferase 1)
- LOXL2 (lysyl oxidase like 2)
- CCDC71 (coiled-coil domain containing 71)
- RREB1 (ras responsive element binding protein 1)
- LTK (leukocyte receptor tyrosine kinase)
- BAG6 (BAG cochaperone 6)
- EZR (ezrin)
- RGS10 (regulator of G protein signaling 10)
- NUDT4 (nudix hydrolase 4)
- TUBA8 (tubulin alpha 8)
- VPS52 (VPS52 subunit of GARP complex)
- DNMT3B (DNA methyltransferase 3 beta)
- PGF (placental growth factor)
- AKAP12 (A-kinase anchoring protein 12)
- FLI1 (Fli-1 proto-oncogene, ETS transcription factor)
- CISD3 (CDGSH iron sulfur domain 3)
- ITPR3 (inositol 1,4,5-trisphosphate receptor type 3)
- ROM1 (retinal outer segment membrane protein 1)
- LDB2 (LIM domain binding 2)
- RAD51B (RAD51 paralog B)
- PRXL2A (peroxiredoxin like 2A)
- NUP210 (nucleoporin 210)
- SOX18 (SRY-box transcription factor 18)
- MBNL1 (muscleblind like splicing regulator 1)
- PSMD1 (proteasome 26S subunit, non-ATPase 1)
- SPATA13 (spermatogenesis associated 13)
- SLC52A3 (solute carrier family 52 member 3)
- MCM2 (minichromosome maintenance complex component 2)
- NR2F6 (nuclear receptor subfamily 2 group F member 6)
- ATOX1 (antioxidant 1 copper chaperone)
- SUSD6 (sushi domain containing 6)
- MYO1C (myosin IC)
- HNRNPA1L2 (heterogeneous nuclear ribonucleoprotein A1 like 2)
- LMNA (lamin A/C)
- TOP1MT (DNA topoisomerase I mitochondrial)
- GRAP2 (GRB2 related adaptor protein 2)
- WARS1 (tryptophanyl-tRNA synthetase 1)
- GATAD2B (GATA zinc finger domain containing 2B)
- PLD4 (phospholipase D family member 4)
- ATP5MC2 (ATP synthase membrane subunit c locus 2)
- PPIF (peptidylprolyl isomerase F)
- SLC16A3 (solute carrier family 16 member 3)
- MGAT5B (alpha-1,6-mannosylglycoprotein 6-beta-N-acetylglucosaminyltransferase B)
- RPL36A (ribosomal protein L36a)
- PHGDH (phosphoglycerate dehydrogenase)
- CCDC88C (coiled-coil and HOOK domain protein 88C)
- EIF4E3 (eukaryotic translation initiation factor 4E family member 3)
- PKM (pyruvate kinase M1/2)
- VAMP2 (vesicle associated membrane protein 2)
- ECHDC2 (enoyl-CoA hydratase domain containing 2)
- ELN (elastin)
- ZFAND4 (zinc finger AN1-type containing 4)
- SHBG (sex hormone binding globulin)
- SETBP1 (SET binding protein 1)
- COMMD7 (COMM domain containing 7)
- JDP2 (Jun dimerization protein 2)
- POU2AF3 (POU class 2 homeobox associating factor 3)
- GNPTAB (N-acetylglucosamine-1-phosphate transferase subunits alpha and beta)
- SPTBN1 (spectrin beta, non-erythrocytic 1)
- STARD10 (StAR related lipid transfer domain containing 10)
- GABBR1 (gamma-aminobutyric acid type B receptor subunit 1)
- RAB34 (RAB34, member RAS oncogene family)
- HNRNPA1L3 (heterogeneous nuclear ribonucleoprotein A1 like 3)
- WT1 (WT1 transcription factor)

Gene list: PMC5575985-mp2016192x4.xlsx-ST18-Unnamed 5 ST18
Study: PMC5575985
